Polycystic Kidney Disease
Homo sapiens, Harmonizome dataset DisGeNET Gene-Disease Associations

An autosomal dominant disease characterized by the presence of multiple cysts located_in the kidney resulting from ciliopathy that disrupts the function of primary cilium. (Human Disease Ontology, DOID_898)

Link: https://www.disgenet.org/browser/0/1/0/C3149841
Set type: disease
Association: gene-disease associations curated from genetic association studies
Measurement: genetic association by data aggregation from genome-wide association and other genetic association studies

Genes (43):
NPS, CCNF, PPBP, EGR1, FASN, MFAP1, ARHGEF2, DOCK3, DZIP1L, HNF1B, PKD2, NOS3, ACE, CD36, TSC2, HBA2, VEGFA, TOP2B, GFER, APRT, SMYD2, ACLY, PKD1, KDR, PGP,
PEBP1, MED1, GANAB, EFNB2, HBA1, CTCF, PCNA, PRKD1, TOPBP1, FJX1, TNF, HDAC7, DNAJB11, ALB, PDHX, IL6, UCP3, KIF3A
